Organism: Candida parapsilosis CDC317
Source: Gene Ontology annotations
Aspect: biological process
Evidence codes: IEA electronic annotation

Genes annotated directly: acts upstream of or within, IEA (4):
CPAR2_100630, VPS22, VPS28, VPS36

Further genes annotated to more specific terms (7):
VPS4 HSE1 VPS2 SNF7 VPS27 VPS24 VPS20

GO term: late endosome to vacuole transport
The directed movement of substances from late endosomes to the vacuole. In yeast, after transport to the prevacuolar compartment, endocytic content is delivered to the late endosome and on to the vacuole. This pathway is analogous to endosome to lysosome transport.
Identifier: GO:0045324
Parent terms: is a vacuolar transport; is a vesicle-mediated transport
Child terms with annotated genes: late endosome to vacuole transport via multivesicular body sorting pathway (11)
